Gene list: regulation of endocytosis
Species: Homo sapiens
Database: Harmonizome dataset GO Biological Process Annotations 2015
Description: Any process that modulates the frequency, rate or extent of endocytosis. (Gene Ontology, GO_0030100)
Link: http://amigo.geneontology.org/amigo/term/GO:0030100
Set type: biological process

Genes (170):
AAK1, ABCA7, ABL1, ABL2, ABR, ACTN4, ADD1, ADIPOQ, AHI1, AHSG, ALOX15, ANGPT1, ANKFY1, ANXA2, AP2S1, APOA5, APOC1, APOC2, APOC3, ARF1, ARF6, ARRB1, ARRB2, ATAD1, ATXN2,
AXL, AZU1, BCR, BICD1, BIN1, BTBD9, C2, C3, C4BPA, C4BPB, CALR, CALY, CAMK1D, CAV1, CAV3, CBL, CBLL1, CCL19, CCL2, CCL21, CD14, CD300A, CD36, CD47, CD63,
CDH13, CLIP3, CNN2, CSK, DAB2, DKK1, DLG4, DNAJC6, DOCK2, DRD2, EHD4, F2RL1, FCER1G, FGR, GAS6, GATA2, GH1, GPC3, GREM1, HCK, HIP1, HMGB1, HNRNPK, IL1B, ITGA2,
ITGAV, ITGB1, LDLRAP1, LGALS3, LILRB1, LMAN2, LRRTM1, LRRTM2, LRSAM1, MAGI2, MBL2, MERTK, MFGE8, MIB1, MTMR2, NCKAP1L, NEDD4L, NLGN1, NOD2, NR1H2, NR1H3, NTF3, OLFM4, OPHN1, PACSIN1,
PACSIN2, PACSIN3, PCSK9, PICALM, PICK1, PIK3CB, PPARG, PPT1, PRKD1, PROM2, PRTN3, PTEN, PTPN1, PTX3, PYCARD, RAB17, RAB20, RAB21, RAB27A, RAB4A, RAB4B, RAB5A, RAB5B, RAB5C, RABGEF1,
RAC1, RACK1, RSPO1, RUBCN, RUFY1, SCAMP5, SCARB1, SCYL2, SELE, SERPINE1, SFRP4, SFTPD, SGIP1, SH3GL2, SLC11A1, SMAP1, SNAP91, SNCA, SNX12, SNX17, SNX3, SNX33, SPACA3, SRC, STON2,
SYK, SYNJ1, SYNJ2BP, TBC1D5, TGFB1, TNF, TNK2, TOR1A, TSC2, TSPAN1, TUB, TULP1, UNC119, VAMP8, VEGFA, VPS28, VTN, WASL, WNT3A, ZFYVE16
